# RQC-trigger complex

Organism: Xenopus laevis
Source: Gene Ontology annotations
Aspect: cellular component
Evidence codes: IEA electronic annotation

A ribosome disassembly complex which dissociates stalled ribsome subunits as part of the ribosome quality control pathway. RQT complex is composed of a RNA helicase-family protein yeast Rqt2 (human ASCC3), a ubiquitin-binding protein yeast Rqt3, (human ASCC2), and Rqt4 (human TRIP4). The human complex has an additional component protein ASCC1 and can act as a transcriptional coactivator by interacting with transcription factors such as NF-kappa B.

Genes annotated directly (2):
- ascc3.L (activating signal cointegrator 1 complex subunit 3 L homeolog): part of, IEA
- trip4.L (thyroid hormone receptor interactor 4 L homeolog): part of, IEA

Identifier: GO:0180022
Synonyms: activating signal cointegrator 1 complex; ASC-1 complex; RQT complex
Parent terms: is a protein-containing complex
